Organism: Homo sapiens
Source: Harmonizome dataset Sanger Dependency Map Cancer Cell Line Proteomics
Set type: cell line
Association: gene-cell line associations by differential expression of genes across cell lines
Measurement: protein expression by mass spectrometry

Higher abundance (98):
ACTR1A AGO2 ARF5 ATP7A ATRX BAZ1B BLVRA C11orf96 CCAR2 CDK5 CEP170 CFDP1 CGNL1 COPG2 COPS6 CTNNBL1 DCTN1 DCTN3 DDAH1 DDX5 DPYSL4 DR1 DYNLT1 EIF3M EML4
ENDOG FIS1 FSCN1 FTO FUS GDI1 GOSR2 GPRIN1 GTF2I HDAC2 HMBOX1 HNRNPH2 HNRNPK HOXC10 HSPG2 IAH1 ILF3 INA IRGQ ISOC1 KIF21A KIF2A KPNB1 LRWD1 LYPLA2
MAPK15 MBTD1 MSH2 MSH6 NEFM NUDCD3 OPTN OXLD1 PBRM1 PCBP3 PCNT PDAP1 PHYHIPL POGLUT1 PPP2R5E PRMT6 PRPF38A RBP1 RFC3 RNMT RPL4 RPS15 RUFY3 RUVBL1 RUVBL2
SAP30 SEC13 SET SLC25A15 SMARCA5 SMARCB1 SMARCD1 SNRNP200 SNRNP40 SRP9 STMN2 TARDBP TFAP2D TIMM13 TOP2B TSLIG3B TUBA1C TUBB3 TUBGCP2 VGF YKT6 ZBTB40 ZNF512

Lower abundance (99):
- LNPEP (leucyl and cystinyl aminopeptidase)
- CCDC88A (coiled-coil and HOOK domain protein 88A)
- MFSD1 (major facilitator superfamily domain containing 1)
- ACADL (acyl-CoA dehydrogenase long chain)
- BTN2A1 (butyrophilin subfamily 2 member A1)
- PTBP3 (polypyrimidine tract binding protein 3)
- EPSTI1 (epithelial stromal interaction 1)
- ZNF385A (zinc finger protein 385A)
- ARHGAP23 (Rho GTPase activating protein 23)
- SASH3 (SAM and SH3 domain containing 3)
- TRBV7-6 (T cell receptor beta variable 7-6)
- EHBP1L1 (EH domain binding protein 1 like 1)
- TIMM17A (translocase of inner mitochondrial membrane 17A)
- CHPF (chondroitin polymerizing factor)
- RNF170 (ring finger protein 170)
- HPSE (heparanase)
- CTSS (cathepsin S)
- RAB11FIP1 (RAB11 family interacting protein 1)
- TTF2 (transcription termination factor 2)
- EEIG2 (EEIG family member 2)
- CCDC134 (coiled-coil domain containing 134)
- PYGM (glycogen phosphorylase, muscle associated)
- TRIP6 (thyroid hormone receptor interactor 6)
- ACADS (acyl-CoA dehydrogenase short chain)
- MIMS1 (mitochondrial inner membrane structural 1)
- MGAT1 (alpha-1,3-mannosyl-glycoprotein 2-beta-N-acetylglucosaminyltransferase)
- WARS2 (tryptophanyl tRNA synthetase 2, mitochondrial)
- SLC19A1 (solute carrier family 19 member 1)
- PARP2 (poly(ADP-ribose) polymerase 2)
- ZNF185 (zinc finger protein 185 with LIM domain)
- TACC1 (transforming acidic coiled-coil containing protein 1)
- SPO11 (SPO11 initiator of meiotic double strand breaks)
- SPINT1 (serine peptidase inhibitor, Kunitz type 1)
- JUN (Jun proto-oncogene, AP-1 transcription factor subunit)
- PUS7L (pseudouridine synthase 7 like)
- EDRF1 (erythroid differentiation regulatory factor 1)
- DDRGK1 (DDRGK domain containing 1)
- SUPV3L1 (Suv3 like RNA helicase)
- RPP40 (ribonuclease P/MRP subunit p40)
- AGTRAP (angiotensin II receptor associated protein)
- EMC3 (ER membrane protein complex subunit 3)
- PTPRJ (protein tyrosine phosphatase receptor type J)
- TM7SF3 (transmembrane 7 superfamily member 3)
- MMP15 (matrix metallopeptidase 15)
- COL5A1 (collagen type V alpha 1 chain)
- MAP2K3 (mitogen-activated protein kinase kinase 3)
- TANC2 (tetratricopeptide repeat, ankyrin repeat and coiled-coil containing 2)
- ANKRD40 (ankyrin repeat domain 40)
- SHROOM3 (shroom family member 3)
- KITLG (KIT ligand)
- TOR3A (torsin family 3 member A)
- MIEF1 (mitochondrial elongation factor 1)
- SERF2 (small EDRK-rich factor 2)
- DESI1 (desumoylating isopeptidase 1)
- RHOF (ras homolog family member F, filopodia associated)
- SPN (sialophorin)
- SLC16A1 (solute carrier family 16 member 1)
- TOX (thymocyte selection associated high mobility group box)
- TEX2 (testis expressed 2)
- PDZD8 (PDZ domain containing 8)
- CFAP45 (cilia and flagella associated protein 45)
- CCDC117 (coiled-coil domain containing 117)
- PPFIBP1 (PPFIB scaffold protein 1)
- SLC25A19 (solute carrier family 25 member 19)
- FRMD8 (FERM domain containing 8)
- GPRASP2 (G protein-coupled receptor associated sorting protein 2)
- ZNF229 (zinc finger protein 229)
- RDH10 (retinol dehydrogenase 10)
- PSMG4 (proteasome assembly chaperone 4)
- CACUL1 (CDK2 associated cullin domain 1)
- BAG3 (BAG cochaperone 3)
- NSMCE2 (NSE2 SUMO ligase component of SMC5/6 complex)
- ELL (elongation factor for RNA polymerase II)
- REEP4 (receptor accessory protein 4)
- GTSE1 (G2 and S-phase expressed 1)
- COX11 (cytochrome c oxidase copper chaperone COX11)
- RNF114 (ring finger protein 114)
- TRIM4 (tripartite motif containing 4)
- APOL4 (apolipoprotein L4)
- OXNAD1 (oxidoreductase NAD binding domain containing 1)
- KLHDC4 (kelch domain containing 4)
- ZDHHC5 (zDHHC palmitoyltransferase 5)
- STK3 (serine/threonine kinase 3)
- SEPHS2 (selenophosphate synthetase 2)
- TTR (transthyretin)
- PLEKHA2 (pleckstrin homology domain containing A2)
- COBLL1 (cordon-bleu WH2 repeat protein like 1)
- SERPINB2 (serpin family B member 2)
- B3GALT6 (beta-1,3-galactosyltransferase 6)
- LLGL2 (LLGL scribble cell polarity complex component 2)
- SLC6A6 (solute carrier family 6 member 6)
- CCNB2 (cyclin B2)
- SCAF11 (SR-related CTD associated factor 11)
- PSMB10 (proteasome 20S subunit beta 10)
- FOXP1 (forkhead box P1)
- GFER (growth factor, augmenter of liver regeneration)
- B2M (beta-2-microglobulin)
- RNF213 (ring finger protein 213)
- ELOVL1 (ELOVL fatty acid elongase 1)

Gene list: SK-N-SH
Link: https://cellmodelpassports.sanger.ac.uk/passports/SIDM01098
